Anatomic Stage III Breast Cancer AJCC v8
Homo sapiens, DisGeNET, all sources

UMLS: C4528557
Class: Neoplastic Process

Score below 0.1, mostly text-mined (12):
BRCA1, TP53, CHEK2, BCL2, BRCA2, CYP19A1, ERBB2, MDM2, MT-CO2, PGR, TARBP2, SMUG1
